Organism: Homo sapiens
Source: Harmonizome dataset TargetScan Predicted Conserved microRNA Targets
Set type: microRNA
Association: target gene-microRNA associations predicted using conserved miRNA seed sequences
Measurement: association by computational motif search

Genes (195):
FAM8A1 SPTBN1 SCAF8 CLYBL MOB1B RNF38 AMIGO2 ZNF207 CC2D1B MEIS2 SEMA5A CPEB1 TDP1 VDAC3 CAST CNOT4 ZNF341 PRRT1 INSR SYN3 FYTTD1 IL6R HIC1 AHCYL1 GPR26
DCLRE1B SERTAD2 WIPF2 ATXN7L3B RESF1 PLAT UBE2W TM9SF4 KCNN2 PALM2AKAP2 DNM1L PEA15 PSD3 USP37 HOXB8 LEPROT SIX4 IPO7 DLC1 PCSK1 FXR1 TRPS1 RTL5 AMOTL2 NFIX
CUL3 ARL8A NR2C2AP YBX3 TRAM2 AAK1 ADAR DOP1B ZNF618 NR3C2 WFIKKN2 NAA25 NSD2 ADGRL3 ATP6V0A2 DNAL1 MYSM1 ZBTB43 HSP90B1 RRM2B CCM2L HHAT RBBP4 ACSL3 RASD2
SLC9A2 OST4 NDST3 SAR1A RAPGEF2 SLC25A4 ELFN2 XPO1 ABHD3 RBMS3 USP47 MICOS10 ETV6 RUNX1T1 CXCL16 PSORS1C2 RPRD1B RSBN1L OSBP MIDEAS TGFBR2 MSL1 RAB11A YWHAG MAP3K13
SH3BP4 MAPK1 DICER1 ILRUN KLF12 PLCD4 NET1 CTNND2 SNX21 ATRX LRRC55 GLO1 TMEM107 ARHGEF26 CDK6 MTFR1L EYA4 ARK2N JAG2 FIGN CAPRIN1 CREBRF ADGRL2 BMPR2 EPHA8
RANBP10 PECAM1 ZNF148 MYT1 NMT1 CCER1 SORBS3 RLIM RAB3B ZNF609 SYT11 UBN2 ERBB3 DIP2B SFXN2 CCNP HIPK2 GNB2 HIF1AN KMT2D ARF3 SYNCRIP WSCD2 CHTF8 KREMEN1
ATXN7L3 VDR CEP85 LDB3 ITGAV COL11A2 SOX9 WDR82 RGL1 INO80D ZBTB7A PKHD1 OTULIN MACC1 ADARB2 RAP2B C1GALT1 PEX19 SEC14L5 DTX4 ARPP19 TNRC6C PDE7B PGM3 SYT14
ZNF516 AGFG1 PCGF3 BCAT1 TMEM178B ZNF704 TENT4B KCNH1 PLXNA4 SHROOM4 SEMA3D PODNL1 PTAR1 RIMBP2 CACUL1 NUFIP2 PPARGC1B SH3PXD2A ENAH ANKRD52

Gene list: hsa-miR-3928
Link: http://www.targetscan.org/cgi-bin/targetscan/vert_70/targetscan.cgi?mirg=hsa-miR-3928
